sex chromosome
Homo sapiens, miEAA, miRPathDB GO Cellular component mature

microRNAs (6):
hsa-miR-155-5p hsa-miR-101-3p hsa-miR-200b-3p hsa-miR-524-5p hsa-miR-100-5p hsa-miR-200c-3p
